GO0071371 cellular response to gonadotropin stimulus
Rattus norvegicus, miEAA, miRWalk GO mature

microRNAs (1):
- rno-miR-1-3p
